hereditary sensory and autonomic neuropathy
Homo sapiens, GenCC gene-disease validity submissions

Identifier: MONDO:0015364

Genes (4):
- NGF (nerve growth factor): strong (autosomal recessive, ClinGen) PMID:8137419 PMID:14976160
- PLEKHN1 (pleckstrin homology domain containing N1): limited (autosomal recessive, PanelApp Australia) PMID:33884296
- PRDM12 (PR/SET domain 12): definitive (autosomal recessive, Illumina) PMID:25891934 PMID:26005867
- RETREG1 (reticulophagy regulator 1): definitive (autosomal recessive, ClinGen) PMID:19838196 PMID:21115472
